microRNA set: cytolysis in another organism (GO:0051715)
Species: Mus musculus
Database: miEAA, GO Annotations indirect mature

microRNAs (7):
- mmu-miR-297a-5p
- mmu-miR-297b-5p
- mmu-miR-297c-5p
- mmu-miR-329-3p
- mmu-miR-340-5p
- mmu-miR-362-3p
- mmu-miR-374c-5p
